DPEP1 (Homo sapiens): relations recorded in curated interaction databases

DPEP1 interacts with ABCB6 (IntAct/BioGRID) [PMID 28514442, 33961781]; ACADS (IntAct/BioGRID) [PMID 28514442, 33961781]; ALG10 (IntAct/BioGRID) [PMID 28514442, 33961781]; ALG6 (IntAct/BioGRID) [PMID 28514442, 33961781]; ALG8 (IntAct/BioGRID) [PMID 28514442, 33961781]; APPBP2 (IntAct/BioGRID) [PMID 25416956]; ASIC1 (IntAct/BioGRID) [PMID 28514442, 33961781]; ATL2 (IntAct/BioGRID) [PMID 28514442]; C1GALT1 (IntAct/BioGRID) [PMID 28514442, 33961781]; COQ5 (BioGRID) [PMID 33961781]; DHRS7B (BioGRID) [PMID 33961781]; DNAAF5 (BioGRID) [PMID 33961781]; ELOVL4 (BioGRID) [PMID 33961781]; ELOVL5 (IntAct/BioGRID) [PMID 28514442, 33961781]; ENDOD1 (IntAct/BioGRID) [PMID 28514442, 33961781]; F2 (BIND) [PMID 8136362]; FANCG (IntAct/BioGRID) [PMID 28514442, 33961781]; FASTKD2 (IntAct/BioGRID) [PMID 28514442, 33961781]; FLCN (IntAct/BioGRID) [PMID 28514442, 33961781]; GBA2 (BioGRID) [PMID 33961781]; GHITM (IntAct/BioGRID) [PMID 28514442, 33961781]; GJA1 (IntAct/BioGRID) [PMID 28514442, 33961781]; GPAA1 (IntAct/BioGRID) [PMID 28514442]; GPR137 (IntAct/BioGRID) [PMID 28514442]; HPCAL1 (IntAct/BioGRID) [PMID 28514442, 33961781].
DPEP1 interacts with HYAL2 (IntAct/BioGRID) [PMID 28514442, 33961781]; ILVBL (IntAct/BioGRID) [PMID 28514442, 33961781]; INTS2 (IntAct/BioGRID) [PMID 28514442, 33961781]; KIFBP (IntAct/BioGRID/HPRD) [PMID 16189514]; LMBR1 (IntAct/BioGRID) [PMID 28514442, 33961781]; MDN1 (IntAct/BioGRID) [PMID 28514442, 33961781]; MTOR (IntAct/BioGRID) [PMID 28514442]; NCAPD2 (IntAct/BioGRID) [PMID 28514442, 33961781]; NCAPG (IntAct/BioGRID) [PMID 28514442, 33961781]; NCAPH (IntAct/BioGRID) [PMID 28514442, 33961781]; NDC1 (IntAct/BioGRID) [PMID 28514442]; NDUFB3 (IntAct/BioGRID) [PMID 28514442, 33961781]; NT5C3A (IntAct/BioGRID) [PMID 28514442]; ORC5 (IntAct/BioGRID) [PMID 28514442, 33961781]; OSTC (IntAct/BioGRID) [PMID 28514442]; PICK1 (IntAct/BioGRID) [PMID 28514442, 33961781]; PIGA (IntAct/BioGRID) [PMID 28514442, 33961781]; PIGQ (IntAct/BioGRID) [PMID 28514442, 33961781]; PRAF2 (IntAct/BioGRID) [PMID 28514442]; RDH11 (IntAct/BioGRID) [PMID 28514442, 33961781]; RER1 (IntAct/BioGRID) [PMID 28514442, 33961781]; SEMG2 (BioGRID) [PMID 33961781]; SLC30A5 (IntAct/BioGRID) [PMID 28514442, 33961781]; SMC2 (IntAct/BioGRID) [PMID 28514442, 33961781]; SMC4 (BioGRID) [PMID 33961781].
DPEP1 interacts with STEAP2 (IntAct/BioGRID) [PMID 28514442, 33961781]; STEAP3 (IntAct/BioGRID) [PMID 28514442, 33961781]; SUN1 (IntAct/BioGRID) [PMID 28514442, 33961781]; TBL2 (IntAct/BioGRID) [PMID 28514442, 33961781]; TEX101 (IntAct/BioGRID) [PMID 30097533]; TLCD4 (IntAct/BioGRID) [PMID 28514442, 33961781]; TMEM120B (IntAct/BioGRID) [PMID 28514442]; TMEM181 (IntAct/BioGRID) [PMID 28514442, 33961781]; TMEM214 (IntAct/BioGRID) [PMID 28514442, 33961781]; TMUB2 (IntAct/BioGRID) [PMID 28514442, 33961781]; TNPO2 (BioGRID) [PMID 33961781]; UXS1 (IntAct/BioGRID) [PMID 28514442, 33961781]; VMP1 (IntAct/BioGRID) [PMID 28514442, 33961781]; ZDHHC21 (IntAct/BioGRID) [PMID 28514442].